Shock
Homo sapiens, Harmonizome dataset HuGE Navigator Gene-Phenotype Associations

Set type: phenotype
Association: gene-phenotype associations by automated GWAS curation
Measurement: genetic association by text-mining

Genes (12):
ACE, COMT, IFNG, IL10, IL1B, IL4, IL4R, IL6, SCN5A, TGFB1, TLR4, TNF
